HEATR3 (Homo sapiens): relations recorded in curated interaction databases

HEATR3 interacts with ACADM (BioGRID) [PMID 35271311]; ACAT1 (BioGRID) [PMID 35271311]; AIFM1 (BioGRID) [PMID 35271311]; AKT1 (BioGRID) [PMID 34941261]; ALDH1B1 (BioGRID) [PMID 35271311]; ATP5PF (BioGRID) [PMID 35271311]; ATP5PO (BioGRID) [PMID 35271311]; B3GAT3 (IntAct/BioGRID) [PMID 26186194, 28514442, 33961781]; B3GNT8 (BioGRID) [PMID 33961781]; BTNL9 (BioGRID) [PMID 33961781]; C11orf87 (BioGRID) [PMID 33961781]; C19orf38 (BioGRID) [PMID 33961781]; C1QBP (BioGRID) [PMID 35271311]; C3orf18 (BioGRID) [PMID 33961781]; C5AR1 (BioGRID) [PMID 33961781]; C9orf78 (BioGRID) [PMID 35241646]; CA9 (BioGRID) [PMID 23181366]; CBX6 (BioGRID) [PMID 33961781]; CCNF (BioGRID) [PMID 36114006]; CD70 (IntAct/BioGRID) [PMID 28514442, 33961781]; CD83 (IntAct/BioGRID) [PMID 28514442]; CENPQ (BioGRID) [PMID 33961781]; CHRM3 (IntAct/BioGRID) [PMID 28514442, 33961781]; CHRM4 (IntAct/BioGRID) [PMID 28514442, 33961781]; CLIP1 (BioGRID) [PMID 35271311].
HEATR3 interacts with COMTD1 (IntAct/BioGRID) [PMID 26186194, 28514442, 33961781]; COX5A (BioGRID) [PMID 35271311]; CS (BioGRID) [PMID 35271311]; CTXN1 (BioGRID) [PMID 33961781]; DDRGK1 (BioGRID) [PMID 32160526, 32807901]; DGKE (BioGRID) [PMID 33961781]; DHRS2 (BioGRID) [PMID 33961781]; DHX36 (BioGRID) [PMID 35271311]; DHX9 (BioGRID) [PMID 35271311]; DISC1 (IntAct) [PMID 31413325]; DLAT (BioGRID) [PMID 35271311]; DNAJC1 (BioGRID) [PMID 33961781]; DPY19L1 (BioGRID) [PMID 33961781]; DSP (IntAct/BioGRID) [PMID 26496610]; EFNA4 (BioGRID) [PMID 33961781]; EFNB1 (BioGRID) [PMID 33961781]; EGFR (IntAct/BioGRID) [PMID 23956138, 25754235, 34591642]; EHMT1 (BioGRID) [PMID 35271311]; ELAVL1 (BioGRID) [PMID 19322201]; EPHA1 (IntAct/BioGRID) [PMID 28514442, 33961781]; ESD (BioGRID) [PMID 35271311]; ETFB (BioGRID) [PMID 35271311]; EXOG (BioGRID) [PMID 33961781]; FAM174A (BioGRID) [PMID 33961781]; FAM234A (BioGRID) [PMID 33961781].
HEATR3 interacts with FEM1B (BioGRID) [PMID 33961781]; FZD10 (IntAct/BioGRID) [PMID 28514442, 33961781]; GLCE (BioGRID) [PMID 33961781]; GLE1 (BioGRID) [PMID 33961781]; GOLM1 (BioGRID) [PMID 33961781]; GPR17 (BioGRID) [PMID 33961781]; GRAMD1C (BioGRID) [PMID 33961781]; GSTK1 (IntAct) [PMID 17353931]; GYPA (BioGRID) [PMID 33961781]; GYPB (IntAct/BioGRID) [PMID 28514442, 33961781]; H1-2 (BioGRID) [PMID 33961781]; HADHA (BioGRID) [PMID 33961781]; HADHB (BioGRID) [PMID 33961781]; HCST (BioGRID) [PMID 33961781]; HNF1A (BIND) [PMID 14988562]; HNF4A (BIND) [PMID 14988562]; HNRNPA0 (BioGRID) [PMID 35271311]; HNRNPA1 (BioGRID) [PMID 35271311]; HNRNPD (IntAct/BioGRID) [PMID 26496610]; HNRNPUL2 (BioGRID) [PMID 35271311]; HOXA5 (BioGRID) [PMID 33961781]; HSCB (IntAct/BioGRID) [PMID 28380382]; HTR2C (IntAct/BioGRID) [PMID 28514442, 33961781]; IARS2 (BioGRID) [PMID 35271311]; IMMP2L (IntAct/BioGRID) [PMID 31617661].
HEATR3 interacts with JUN (IntAct) [PMID 25609649]; KDM1B (IntAct/BioGRID) [PMID 26496610]; LARP7 (BioGRID) [PMID 29845934]; LDHA (BioGRID) [PMID 35271311]; LDHB (BioGRID) [PMID 35271311]; LETM1 (BioGRID) [PMID 35271311]; LMAN2 (IntAct/BioGRID) [PMID 26186194, 28514442, 33961781]; LMBR1L (BioGRID) [PMID 31073040]; LNPEP (IntAct/BioGRID) [PMID 26496610]; LONP1 (BioGRID) [PMID 35271311]; LRFN4 (IntAct/BioGRID) [PMID 28514442]; LRP10 (BioGRID) [PMID 33961781]; LRRK2 (IntAct) [PMID 31046837]; LYPD3 (IntAct/BioGRID) [PMID 26186194, 28514442]; MAP1LC3B (BioGRID) [PMID 31006538]; MAVS (BioGRID) [PMID 33961781]; MDH2 (BioGRID) [PMID 35271311]; MEPCE (BioGRID) [PMID 29845934]; MLNR (BioGRID) [PMID 33961781]; MRPS2 (BioGRID) [PMID 35271311]; MTHFD2 (BioGRID) [PMID 35271311]; MYC (IntAct) [PMID 17353931]; NCAPH (IntAct/BioGRID) [PMID 26496610]; NCK1 (IntAct/BioGRID) [PMID 26496610]; NDUFA3 (BioGRID) [PMID 35271311].
HEATR3 interacts with NDUFAF2 (BioGRID) [PMID 35271311]; NDUFB3 (BioGRID) [PMID 35271311]; NDUFS5 (BioGRID) [PMID 35271311]; NONO (IntAct/BioGRID) [PMID 30021884]; NPM1 (BioGRID) [PMID 35271311]; OAT (BioGRID) [PMID 35271311]; PACC1 (IntAct/BioGRID) [PMID 28514442, 33961781]; PIP5K1A (BioGRID) [PMID 33961781]; PLD1 (BioGRID) [PMID 33961781]; PLEKHA4 (BioGRID) [PMID 31091453]; PNKD (IntAct/BioGRID) [PMID 26186194, 28514442]; PNPT1 (BioGRID) [PMID 35271311]; PRKN (BioGRID) [PMID 35256949]; PSMA6 (BioGRID) [PMID 35831314]; PTGER3 (IntAct/BioGRID) [PMID 26186194, 28514442, 33961781]; PTP4A3 (IntAct) [PMID 17353931]; PTPN1 (BioGRID) [PMID 27432908]; PTPRN (BioGRID) [PMID 27432908]; RARA (BioGRID) [PMID 35271311]; RBM28 (BioGRID) [PMID 33961781]; RECQL4 (BioGRID) [PMID 29229926]; RNF123 (BioGRID) [PMID 29676528]; RPL11 (BioGRID) [PMID 33961781, 35271311]; RPL5 (BioGRID) [PMID 33961781, 35271311]; RRP1B (BioGRID) [PMID 33961781].
HEATR3 interacts with SCARA3 (IntAct/BioGRID) [PMID 26186194, 28514442, 33961781]; SCN2B (IntAct/BioGRID) [PMID 26186194, 28514442, 33961781]; SDC2 (BioGRID) [PMID 33961781]; SDHB (BioGRID) [PMID 35271311]; SEC62 (BioGRID) [PMID 33961781]; SEMA4C (BioGRID) [PMID 33961781]; SGPL1 (BioGRID) [PMID 33961781]; SGTB (IntAct/BioGRID) [PMID 26496610]; SIGLECL1 (IntAct/BioGRID) [PMID 28514442, 33961781]; SLC27A2 (BioGRID) [PMID 33961781]; SMS (IntAct/BioGRID) [PMID 26496610]; SRP9 (BioGRID) [PMID 35271311]; SSB (BioGRID) [PMID 35271311]; ST13 (BioGRID) [PMID 26344197]; ST6GAL1 (IntAct/BioGRID) [PMID 28514442]; SURF2 (IntAct/BioGRID) [PMID 26186194, 28514442, 33961781]; TACSTD2 (BioGRID) [PMID 33961781]; TIMM17B (BioGRID) [PMID 35271311]; TIMM44 (BioGRID) [PMID 35271311]; TMED4 (BioGRID) [PMID 33961781]; TMEM171 (IntAct/BioGRID) [PMID 26186194, 28514442, 33961781]; TMEM186 (IntAct/BioGRID) [PMID 28514442, 33961781]; TMEM192 (BioGRID) [PMID 33961781]; TNFSF13B (IntAct/BioGRID) [PMID 30833792]; TNPO1 (BioGRID) [PMID 35271311].
HEATR3 interacts with TPST2 (BioGRID) [PMID 33961781]; TPTE (BioGRID) [PMID 27432908]; TRAF6 (IntAct) [PMID 17353931]; TRAP1 (BioGRID) [PMID 35271311]; TRIM67 (BioGRID) [PMID 36215168]; TRMT1L (BioGRID) [PMID 33961781]; TSR3 (BioGRID) [PMID 35271311]; TST (BioGRID) [PMID 35271311]; TYW1B (BioGRID) [PMID 33961781]; UNC93B1 (IntAct/BioGRID) [PMID 30833792]; UQCRB (BioGRID) [PMID 35271311]; UQCRFS1 (BioGRID) [PMID 35271311]; UXS1 (IntAct/BioGRID) [PMID 28514442, 33961781]; VCAN (BioGRID) [PMID 35271311]; VIPR2 (IntAct/BioGRID) [PMID 28514442, 33961781]; VTI1B (BioGRID) [PMID 33961781]; YTHDC2 (BioGRID) [PMID 35271311]; ZNF346 (BioGRID) [PMID 33961781]; ZRANB1 (BioGRID) [PMID 35944360].